Organism: Canis lupus familiaris
Source: Gene Ontology annotations
Aspect: molecular function
Evidence codes: IBA biological aspect of ancestor; IEA electronic annotation; ISS sequence or structural similarity

Genes annotated directly (4):
- CYGB (cytoglobin): enables, IEA
- MB (myoglobin): enables, IBA; IEA; ISS
- NGB (neuroglobin): enables, ISS; IEA
- SUOX (sulfite oxidase): enables, IEA

Further genes annotated to more specific terms (2):
CBS, CYB5R3

GO term: nitrite reductase activity
Catalysis of the reaction: nitrite + acceptor = product(s) of nitrate reduction + reduced acceptor.
Identifier: GO:0098809
Parent terms: is a oxidoreductase activity, acting on other nitrogenous compounds as donors
Child terms with annotated genes: nitrite reductase (NO-forming) activity (2)
